Bamipine H1-Antihistamine Action
Mus musculus, SMPDB, Enrichment Map gene sets

Identifier: SMP0062882
Note: members projected from human orthologs

Genes (8):
Hrh1, Itpr1, Nfkb1, Plcb1, Gnaq, Gnb1, Prkcb, Gng2
